# modulation of process of another organism

Organism: Mus musculus
Source: Gene Ontology annotations
Aspect: biological process
Evidence codes: ISO sequence orthology

A process in which an organism effects a change in a biological process in another organism.

Genes annotated directly (3):
- Camp (cathelicidin antimicrobial peptide): involved in, ISO
- Galp (galanin-like peptide): involved in, ISO
- Pomc (pro-opiomelanocortin-alpha): involved in, ISO

Further genes annotated to more specific terms (123):
Apcs, Apoe, Arg1, Asb3, Bad, Bcl2l11, Brd4, Card9, Cav2, Ccl3, Ccl5, Ccl8, Ccnk, Ccnt1, Cd74, Cdc42, Cdk9, Cfl1, Chd1, Ciita, Csf1r, Ctdp1, Cul5, Cx3cr1, Cxcl5,
Ddx56, Eea1, Eef1a1, Eif2ak4, Ep300, Epg5, F2rl1, Fasn, Fbxl2, Fcnb, Fmr1, Frk, Gsn, Hdac1, Hmga2, Hpn, Hspa8, Ifitm1, Ifitm2, Ifitm3, Ifitm6, Ifitm7, Ifng, Igf2r, Inpp5k,
Jun, Lef1, Lrrc15, Lrrc19, Ltf, Ly6e, Mid2, Mre11a, Muc2, Napepld, Nbn, Nlrp6, Nod2, Nucks1, Paip1, Pcx, Phb1, Pi4ka, Pik3c2g, Pik3c3, Pou2f3, Ppib, Ppp1r15a, Prf1, Prkn,
Psmc3, Ptx3, Rab29, Rab5a, Rad50, Rest, Rock2, Rrp1b, Slpi, Smarca4, Smarcb1, Smc5, Smc6, Snw1, Snx3, Sp1, Sprr2a1, St6galnac1, Stom, Taf11, Tardbp, Tbc1d20, Tfap4, Tmeff1, Tmem41b,
Trim10, Trim11, Trim12c, Trim25, Trim26, Trim30a, Trim30c, Trim30d, Trim31, Trim5, Trim56, Trim59, Trim8, Vapa, Vapb, Ythdc2, Zc3h12a, Zdhhc20, Zdhhc8, Zdhhc9, Zfp639, Zfyve1, Znrd2

Identifier: GO:0035821
Synonyms: modification of morphology or physiology of other organism; modulation of process of other organism
Parent terms: is a biological process involved in interspecies interaction between organisms
Child terms with annotated genes: symbiont-mediated perturbation of host process (4); regulation of killing of cells of another organism (5); host-mediated perturbation of symbiont process (115)
